Organism: Homo sapiens
Source: miEAA, miRTarBase mature

microRNAs (29):
- hsa-miR-1178-3p
- hsa-miR-129-5p
- hsa-miR-146a-5p
- hsa-miR-146b-5p
- hsa-miR-149-5p
- hsa-miR-183-3p
- hsa-miR-193b-3p
- hsa-miR-19a-5p
- hsa-miR-19b-1-5p
- hsa-miR-19b-2-5p
- hsa-miR-2052
- hsa-miR-324-5p
- hsa-miR-33a-3p
- hsa-miR-374c-5p
- hsa-miR-3934-3p
- hsa-miR-3942-5p
- hsa-miR-4307
- hsa-miR-4452
- hsa-miR-4703-5p
- hsa-miR-525-3p
- hsa-miR-526b-5p
- hsa-miR-545-3p
- hsa-miR-5571-5p
- hsa-miR-580-3p
- hsa-miR-589-5p
- hsa-miR-655-3p
- hsa-miR-6885-3p
- hsa-miR-7153-5p
- hsa-miR-92a-3p

microRNA set: ESD
